GO0007567 parturition
Homo sapiens, miEAA, miRWalk GO mature

microRNAs (8):
hsa-miR-132-3p hsa-miR-142-3p hsa-miR-338-3p hsa-miR-335-5p hsa-miR-181a-5p hsa-miR-21-5p hsa-miR-124-3p hsa-miR-1-3p
